Transcription factor: TCF7L2 (transcription factor 7 like 2)
Species: Homo sapiens
Database: ChEA3 tissue library, colon
Content: genes co-expressed with the factor in samples of this tissue

Co-expressed genes (300):
COG1, RNPC3, PIP4K2C, PRR15L, PLPBP, C9orf152, PIAS1, GAL3ST2, PKN2, BBS1, CEACAM1, ATAT1, GNG5, AC011513.3, TMED5, OXNAD1, DCAF6, SYNJ2BP-COX16, NDUFC2-KCTD14, RP11-255H23.2, NDUFA7, OST4, GCNT3, STAM2, RP11-20I23.3,
C1orf210, CCL15-CCL14, ZNF226, ZNF507, CAAP1, ZNF706, TMSB4XP4, RPH3AL, B3GNT6, DNAJC15, ANKMY1, UBE2L5, PPDPF, GRHL2, C20orf96, RP4-613B23.5, RP11-77K12.1, TRIP4, SIDT1, RSBN1L, AC004980.7, CUX1, RP11-244H3.4, IQSEC2, ATOH1,
CCNT2, ATP5PF, MRPL43, POU4F2, NHSL1, CBLC, MARCHF3, RP11-849H4.2, ARF3, B3GNT8, PLPP6, SQOR, TENT2, NXPE4, AUP1, SIRT7, HOXA3, ZNF606, LINS1, FUT6, COPS5, FKBP2, TAOK3, TRIM3, CAMTA1,
ZCCHC10, RFFL, BOLA3, PIK3R2, PARP3, ZNRF2, PRSS3, C14orf119, GPR35, ANG, SMIM15, MCEE, TMEM171, RP5-874C20.8, CEACAM7, NPHP3-ACAD11, RP11-26J3.4, GPR160, METAP1, CHMP6, MRPL34, PIP5K1B, LXN, EWSR1, CXCL14,
NUDT16L2P, PCTP, PDSS2, NDUFB4, RAB2A, GALT, SLC35A4, ABHD14B, DR1, PHGR1, RNF5, ABCC11, SPIB, EMC4, TTLL4, OGDH, KXD1, CPNE8, PLAGL1, TMEM69, RP11-561C5.4, MFSD8, AP3S2, FSAF1, REEP4,
CRB3, RP11-80H5.5, AC241585.1, RP11-404P21.8, ZFP64, COPE, SLC39A11, ACADM, ABHD11, LRRC24, ITM2C, C19orf53, GSS, SPA17, CASZ1, DND1P1, LGALS3, TSPAN1, WASH3P, PFN1, SLC29A3, FAM177B, USP30, ANO7L1, CMC1,
CCDC92B, AL358852.1, MANSC1, KCTD14, CPT2, GPR34, AC104532.2, F8A3, CDK2AP2, CCDC159, METTL14, NBR2, SH3BGRL3, NAA16, NDUFA3, RPTOR, COA4, SMAP1, CYTH1, POLR2I, COX6C, TMC4, CCDC7, TCHP, CAPN13,
COMMD7, GOSR2, ATP23, NOL7, ANKS4B, MAPK7, TCERG1, UBA5, STX5, GARIN5A, ATF1, TAPBP, TMEM98, CNKSR1, SUCLG1, ORC3, PEX14, ZNF577, STARD5, LAMTOR1, RP1-169K13.3, PIN1, KDELR1, FABP5, DHX16,
FOLR2, ZNF576, MTERF1, C1orf52, CHCHD5, BORCS8-MEF2B, OTUB1, ABCC10, TPP1, PRSS8, SCAMP2, TDRD7, UMAD1, CLPTM1, PRPF18, RETREG3, NDUFA10, ZNF767P, NRF1, TMEM143, ECD, FARS2, PRR13, PIN4, MROH1,
SLC44A3-AS1, IL10RB, CCL28, TSLIG1, RDH5, DDX20, SUPT3H, POMK, AIFM2, ALDH2, DCAKD, DAD1, POU2F1, GDA, RAB7A, NXPE1, RANBP3, TAMM41, SGSM3, PEX16, DSCAML1, TTC14, BFAR, SPIDR, RP11-371E8.4,
GTF2A2, ETFRF1, USB1, DTNBP1, FKBP1B, NDUFB10, DNAJC17, MTRR, KLRC4, DDX12P, GANC, ADGRF3, RP11-497H16.7, ATXN1, OSGIN1, KHDC4, RNASE1, PDCL3, CTD-2105E13.6, TBCK, TMEM230, ZFPL1, RP11-302M6.4, MTLN, DPY19L2P3,
ZBTB45, CTC-487M23.8, TMEM72, IMPA1, DOP1A, NGEF, PRRG2, GPHN, SPRTN, TMEM134, CARINH, ZNHIT6, GTF2E1, ZNF691, ST3GAL6, ENTPD5, NR2C1, PDLIM1, RBX1, BLOC1S4, STX18, SEMA6A, BIN3, BAK1, OARD1
